# embryonic neural stem cell

Organism: Homo sapiens
Source: Harmonizome dataset TISSUES Text-mining Tissue Protein Expression Evidence Scores
Set type: tissue
Association: protein-tissue associations from automated text-mining of biomedical literature
Measurement: association by text-mining

Neural stem cells are the multipotent stem cells that generate nerve cells. However, since the early 1990s, neural stem cells have been isolated from the adult brain as well as fetal brain tissues. Stem cells in the adult brain are found in the areas called the subventricular zone and the ventricle zone. Another location of brain stem cells occurs in the hippocampus, a special structure of the cerebral cortex related to memory function. Stem cells isolated from these areas are able to divide and to give rise to nerve cells and neuron-supporting cell types in culture. (BRENDA Tissue and Enzyme Source Ontology, BTO_0004091)

Genes (529):
NES, VSX2, PAX6, DCX, ATOH7, GFAP, ASCL1, RHO, NOTCH1, RBFOX3, SOX2, POU4F2, OLIG2, RCVRN, FGF2, CRX, SHH, BDNF, HES5, NEUROG2, GDNF, SOX1, NEUROG1, OTX2, LHX2,
NUMB, MAP2, SIX3, CNTF, TLE1, NEUROD1, NR2E1, ZNF503, SIX6, NEUROD4, C2orf80, OLIG1, CRB2, NRL, PSEN1, ATF5, TH, FOXN4, CCND1, ISL1, ONECUT2, CRB1, CASP3, CCDC126, CPNE5,
NOG, FOXG1, HES1, FABP7, ASPM, RLBP1, RELN, CPAP, SOX3, FGF1, DES, MSI1, AKT1, OPN1SW, PROM1, SMO, TRIM32, VSX1, POU3F2, CDKN1B, GALC, PALS1, EFNB1, NUMBL, PCNA,
SHCBP1, ENO2, GSX2, HES3, RBPJ, H3-7, H3-3A, WDR62, H3-3B, POU4F1, UPF3A, NRBP2, NANOG, PTCH1, DLX2, TP53, CXCL12, ADGRG1, KLF4, DHX30, STAT3, CALB1, DKK3, MTOR, MRAP,
WNT3A, PRDM12, CDH2, SLC25A33, POU3F1, GRM5, CREB1, SLC1A3, NEIL3, DNAJC2, PPP4R3A, LMX1A, SOX11, FGF8, MARK4, NTF3, RB1, SYP, CDK5RAP2, CSRNP1, FUT4, AIPL1, MNX1, DKK1, RYK,
DYRK1A, MED26, NOTCH3, CINP, P2RY10, REST, PAFAH1B1, DLL1, ROM1, EPOR, PROX1, NKX2-2, STRADA, GJA1, FAT4, EMX1, EFNB3, HES6, NR2E3, ST7L, APP, DACH1, CDKN1C, FIZ1, TERT,
NGF, PALMD, ZNF804A, DMRTA2, AXIN2, NOTCH4, NCAM1, TULP3, DCHS1, PDCD7, SRGAP3, WNT1, IGF1, CAPZA2, ARL6IP1, ARL4D, DVL2, ID2, CXCR4, EPHB3, YAP1, FGFR1, VEGFA, DPF3, THY1,
INSM1, RAX2, UPF3B, ELAVL3, UMODL1, GNL3, PRDM8, WNT3, PRDM6, NEUROD2, ADAM10, DNTT, NCAN, SMARCC1, GLI1, MEIS2, CALB2, ARHGEF18, MIR137, DLL3, MAD1L1, TLE4, MPRIP, POU3F3, MIR210,
FOXI2, PATJ, RAX, BMP4, SHOC2, STAG1, NXPH1, SYN1, SOX4, DICER1, FN1, NDN, EFNA3, EGFR, MCPH1, QKI, GLI3, TAF12, GJD2, PDGFRA, CHD8, BMP2, GLI2, OPN4, NLGN4X,
GJC1, EPHA4, LNX1, NEFM, RBP3, SOX10, HMX2, MAP4, WNT2B, EIF2AK3, ATOH1, EFS, AIF1, HDAC9, FOXA2, CSPG4, USP8, SALL3, KDM4C, P2RX7, JAG1, EPB41L3, BHLHE22, ABI1, ACBD3,
DNMT3B, NGFR, ETFB, VHL, NDP, NPAS1, NRCAM, EN1, ESCO2, PRSS16, PEMT, LRP6, TAB1, UBR2, METRN, EVX1, ANGPT2, LEF1, EFNA2, NRARP, TLE2, ERBB4, GPRC5B, GMNN, NUB1,
CDK5RAP3, PARD6B, KDM2B, APAF1, PIP5K1A, WNT5A, EZH2, BMI1, CUL4B, ADAM17, SIM1, UNCX, RAB31, ALKBH1, MAPT, ZIC1, STOM, STMN3, KIFAP3, GPM6A, LIN7C, TCF7L1, TP73, DDIT4, CEND1,
MED19, HNF4A, TGIF2, CETN1, PRKN, IGF2, RNF41, APBB1, PBK, EDNRB, FKBP8, ARL2, TLL1, MAG, AXIN1, BARX2, NPTX1, CNP, NR3C1, NKX6-2, INPP4B, CCND2, TRA2B, OLIG3, GBX2,
HELT, OTX1, CDC25A, ACCS, JAK1, CCNB1, WNT7B, ZNF148, BCL11B, S1PR1, USH2A, E2F3, SIRT1, BAALC, TCOF1, DNMT3A, PIN1, GFRA2, DNER, ALDH1A2, KLK8, PTEN, FRS2, RPL11, BIRC6,
TBR1, HEY2, PTF1A, NDUFB11, PTPN9, NTSR2, OMG, NUDC, ZMIZ1, PSAP, CNR1, ZHX2, FMR1, AP1G1, BSX, TNR, CDK2, GJC3, ROCK2, TRRAP, WNT7A, LPCAT1, LRRC4C, LMX1B, CHRDL1,
CHAT, PTPRK, GNAQ, S1PR2, ID4, DBX1, PITPNA, PPP1R1B, MYL11, PARD3, PRPH2, MCM6, DNMT1, TNFRSF12A, GSK3B, CDC25B, CDKN2A, PLXNA3, GRIN3B, FAAH, BAX, SRY, DVL1, SFRP2, CCDC88A,
ETFDH, RND2, MADD, GADD45A, OXR1, NELL2, BIRC5, SEMA3A, MITF, SHOX2, PTPRE, FEZF1, HIF1A, BEST2, LHX3, IL34, DLK1, PTN, STIL, CD34, ARHGDIG, P4HA3, LGR5, COL8A2, WDR5,
ATP1A4, NDE1, PITX3, LASP1, CKAP4, CHD7, DLX3, ATP1A1, FLI1, SRMS, HIVEP2, RSPO1, ARHGDIA, NDEL1, LIMK2, EPB41L1, CIRBP, ELAVL2, GDF11, SYCP3, SLC4A4, DLX5, PITX2, PAF1, EWSR1,
HDAC5, NR4A2, EDN3, TCF7, EFHD1, SLBP, MELK, TNFRSF14, TFEC, RORB, TSPO, BANF1, MARCKSL1, EYA2, SP7, THRSP, FOXRED1, PDE6B, SUFU, ONECUT1, STK3, XPO1, FSCN3, BNIP3, UTF1,
FSCN2, PLAGL1, ATG7, RPE65, HDAC3, PTPRG, HLA-B, ZIC3, ABCG2, LHX9, MIRLET7B, STK26, SMAD2, SEBOX, PRIM1, GNB3, LHX4, CA2, EPHA5, LHX6, PTPRB, TUBG1, NPM1, CCNE2, RAC3,
ZIC2, RAC1, IHH, GDF6, CCND3, TUB, ATIC, PODXL, PPP1R12A, CDC42, GUCY2D, EYA1, CHEK1, RUNX2, FSCN1, CDH4, GRK1, MEIS1, NOX4, PRKDC, IL31RA, GLUL, BCL2L1, HMGA2, PDGFRB,
EXTL3, MMP2, NOVA2, CD44
